Organism: Gallus gallus
Source: Gene Ontology annotations
Aspect: biological process
Evidence codes: IBA biological aspect of ancestor; IEA electronic annotation

Genes annotated directly (2):
- TF (transferrin (ovotransferrin)): involved in, IEA
- PTX3 (pentraxin 3): involved in, IBA

Further genes annotated to more specific terms (8):
- CCDC160 (coiled-coil domain containing 160)
- TARDBP (TAR DNA binding protein)
- HDAC1 (histone deacetylase 1)
- ZNF639 (zinc finger protein 639)
- REST (RE1 silencing transcription factor)
- INPP5K (inositol polyphosphate-5-phosphatase K)
- JUN (Jun proto-oncogene, AP-1 transcription factor subunit)
- TFAP4 (transcription factor AP-4)

GO term: host-mediated suppression of viral proces
A process in which a host organism interferes with, inhibits or disrupts a process being mediated by a virus with which it is infected.
Identifier: GO:0044793
Synonyms: negative regulation by host of viral process
Parent terms: is a host-mediated perturbation of viral process
Child terms with annotated genes: host-mediated suppression of viral transcription (8); negative regulation by host of viral glycoprotein metabolic process (1)
